Organism: Schizosaccharomyces pombe
Source: PomBase single-locus phenotype annotations

Genes whose perturbation gives this phenotype (2):
- fic1 (contractile ring-membrane anchor Fic1): fic1-2A (amino_acid_mutation, Not assayed or wild type, microscopy) PMID:37158439
- imp2 (F-BAR domain protein Imp2): imp2-11E (amino_acid_mutation, Not assayed or wild type, microscopy) PMID:34402513; imp2-28E (amino_acid_mutation, Not assayed or wild type, microscopy) PMID:34402513; imp2-17E (amino_acid_mutation, Knockdown, microscopy) PMID:34402513; 2 more

Phenotype: normal cell separation after cytokinesis
A cellular process phenotype observed in the vegetative growth phase of the life cycle in which cell separation after cytokinesis is normal (i.e. indistinguishable from wild type).
Identifier: FYPO:0001760
Synonyms: normal cell separation after cytokinesis during vegetative growth; normal cell separation after cytokinesis following mitosis; normal mitotic cytokinetic cell separation; normal septum digestion after cytokinesis
Parent terms: is a normal cellular process during vegetative growth
